Organism: Mus musculus
Source: miEAA, miRWalk GO mature

microRNAs (6):
- mmu-miR-326-3p
- mmu-miR-31-5p
- mmu-miR-324-5p
- mmu-miR-466h-5p
- mmu-miR-125b-5p
- mmu-miR-182-5p

microRNA set: GO0048752 semicircular canal morphogenesis
